# nuclear envelope organization (GO:0006998)

Organism: Caenorhabditis elegans
Source: WormEnrichr library GO Biological Process GeneRIF Predicted zscore
Set type: genes predicted for the term from their co-expression with genes already linked to it

Genes (200):
abi-1, air-1, aka-1, alg-5, ari-1.4, asfl-1, asps-1, atx-3, B0261.7, bath-15, bath-30, bath-42, C04B4.2, C08F8.3, C13G5.2, C16C8.12, C17G10.1, C27D9.1, C49F5.6, C50B6.3, C50E3.5, cdc-25.1, cep-1, cey-3, cmt-1,
cpb-3, cpna-3, crml-1, cyb-2.2, czw-1, deps-1, dgtr-1, dnj-5, drp-1, drsh-1, dsb-2, duo-3, dut-1, edc-3, egg-3, ekl-5, ent-5, eri-1, erl-1, F02E8.4, F07H5.10, F18A1.7, F23D12.2, F26A1.1, F26G1.1,
F31F6.2, F40F8.11, F41G3.6, F46B6.5, F48A11.4, F52B5.2, F56C9.6, F56D2.2, F59A3.12, fbxa-170, fbxa-206, fem-3, fsn-1, gei-14, gla-3, gld-3, gldi-5, glp-1, gon-14, gon-4, gpd-1, gras-1, gyg-2, H04D03.2, H31G24.3,
har-2, him-17, hira-1, hop-1, hpo-40, hpr-17, hrde-1, hrpk-2, hsr-9, icp-1, ifet-1, ima-1, ima-2, inx-14, inx-22, isw-1, K09E3.7, K12D12.5, klc-1, lex-1, lotr-1, marc-3, meg-1, meg-2, meg-3,
meg-4, memi-1, memi-2, mes-1, mex-1, mex-5, mex-6, mina-1, mip-1, mip-2, mre-11, msh-6, mut-7, nasp-2, nefr-1, nemp-1, nos-1, npp-10, npp-22, ntl-2.2, oma-2, oops-1, orc-1, orc-4, pash-1,
pgap-1, phf-30, picc-1, plk-1, pold-1, pos-1, prp-18, ptr-2, puf-11, puf-5, puf-6, puf-7, R04D3.3, R05G9.3, R07B7.2, R119.1, rad-51, rad-54.L, rbg-3, rcor-1, rde-3, rev-3, rga-3, rmh-1, rpn-5,
rpn-9, rtel-1, samp-1, scc-1, sep-1, set-24, skr-17, smc-6, snpc-1.2, spd-2, spd-5, spn-4, sqv-5, sumv-1, sun-1, swah-1, syp-5, T05F1.2, T07C4.3, T22D1.5, T24D1.2, tbc-2, tbcd-1, tbp-1, tcab-1,
tdpt-1, tim-1, trcs-1, trcs-2, ubxn-6, ufd-3, usip-1, usp-46, usp28, W03C9.2, W05F2.6, W06B4.1, wago-1, wdr-5.3, wee-1.3, xnd-1, Y106G6H.6, Y24F12A.1, Y43E12A.3, ythc-2, zif-1, zipt-7.1, ZK973.1, zwl-1, zyg-11
